Organism: Homo sapiens
Source: Enrichr library TISSUES Experimental 2025
Set type: genes or proteins expressed in a tissue or cell type
Resource: https://tissues.jensenlab.org/Search

Genes (1399):
A2ML1, A4GALT, AACS, AAGAB, AATF, ABCA10, ABCA9, ABCB9, ABCD3, ABCE1, ABCG4, ABI1, ACO2, ACSL6, ACTL6A, ACYP2, ADAD1, ADAMTS10, ADGRG3, ADGRG4, ADH7, ADIG, ADNP, ADPRS, ADRM1,
AFAP1L1, AGBL1, AHDC1, AIMP2, AKAP1, AKAP13, AKAP17A, AKAP8, AKT1S1, ALAS1, ALAS2, ALDH3A1, ALDH4A1, ALG8, ALYREF, AMN, AMOTL2, ANAPC16, ANAPC5, ANKAR, ANKRD11, ANKRD12, ANKRD13D, ANKRD30A, ANKRD33B,
ANKRD39, ANKRD49, ANKS1B, ANXA1, ANXA9, AP1AR, AP5Z1, APBA1, APOO, APTX, AQP3, ARFGAP2, ARFGEF2, ARGLU1, ARHGAP15, ARHGAP35, ARHGEF3, ARHGEF38, ARID1B, ARL3, ARL6IP6, ARMC9, ASAP2, ASCC2, ASCC3,
ATAD3A, ATAD3B, ATF7IP, ATG4B, ATIC, ATM, ATP13A2, ATP5F1A, ATRNL1, ATXN7L2, AUH, AUP1, AXIN1, AZIN1, B3GLCT, BACE2, BAG3, BAG5, BAK1, BARHL1, BAZ1A, BCKDHA, BCL9L, BHLHE23, BICC1,
BICDL2, BICRA, BICRAL, BLM, BLVRB, BNIPL, BOLA1, BORA, BORCS7, BRD1, BRD7, BRF2, BRIX1, BSDC1, BTAF1, BTBD10, BTBD8, BUB1, BUB1B, BUB3, BUD13, BYSL, C1GALT1, C1GALT1C1, C1QTNF2,
C2CD4B, CABP5, CACNG5, CACYBP, CALCRL, CALHM3, CALML3, CAMKK2, CAPN1, CAPN6, CAPRIN1, CARD8, CASTOR2, CAV2, CBLL1, CBR1, CCAR1, CCDC124, CCDC137, CCDC141, CCDC157, CCDC159, CCDC172, CCDC28A, CCDC40,
CCDC43, CCDC69, CCDC7, CCDC85B, CCDC86, CCDC88C, CCNDBP1, CCNG1, CCNG2, CCNT2, CCR3, CCR9, CCT7, CD151, CD9, CDC14A, CDC25C, CDC37, CDC73, CDCA2, CDCA7, CDH20, CDH4, CDK12, CDK9,
CDKAL1, CDKN1C, CDYL, CEACAM4, CECR2, CELF1, CELSR2, CENPA, CENPE, CENPL, CENPU, CEP72, CETN3, CFAP157, CFAP20, CFDP1, CHAF1A, CHAMP1, CHCHD3, CHD1L, CHD4, CHD9, CHERP, CHI3L2, CHMP7,
CHTOP, CIAO1, CITED2, CKAP5, CLDN15, CLEC11A, CLEC4D, CLIP2, CLOCK, CLPX, CLXN, CLYBL, CMAS, CMTM2, CNTD1, CNTF, CNTN4, CNTN5, CNTROB, COA3, COG6, COL13A1, COL20A1, COL9A3, COMT,
COPG1, COPS5, CORO1C, COX5B, COX6B1, COX6C, COX7C, CPA5, CPNE2, CPNE3, CPSF2, CPSF3, CPSF6, CRABP1, CREB1, CREBBP, CREBL2, CRNN, CRY1, CRY2, CSNK1D, CSNK1G1, CSNK2A2, CSRNP2, CSRNP3,
CST3, CSTF1, CTDSPL2, CTTNBP2NL, CWC22, CWC25, CYB5B, CYP46A1, CYSRT1, DALRD3, DAPL1, DAZAP1, DCAF11, DCC, DCHS2, DCP1B, DCPS, DDB2, DDX41, DDX47, DDX52, DDX56, DEFB125, DEK, DERL1,
DEUP1, DEXI, DGLUCY, DHCR7, DHFR2, DHRS1, DHTKD1, DHX9, DIRAS2, DIS3, DISP3, DLG1, DMAC2, DMKN, DMRTA1, DMRTA2, DMRTC2, DNAH10, DNAJB1, DNAJC15, DNAJC21, DNAJC7, DNAJC9, DNMT3B, DNTTIP2,
DOK1, DPPA2, DQX1, DR1, DRAXIN, DRC7, DRD1, DRG2, DSC3, DSG1, DSTYK, DUOXA2, DUSP14, DUSP15, DYNLT2B, DZIP1L, ECD, EDF1, EEF1AKMT3, EEF2, EFCAB10, EFCAB14, EFTUD2, EIF2S2, EIF3CL,
EIF3J, EIF4A2, EIF4A3, EIF4B, EIF4G1, ELAC2, ELAVL1, ELF2, ELF3, ELL2, EMC3, EMCN, EME1, EMID1, EN1, ENDOU, ENHO, EP400, EPHA10, EPHB3, EPS8, ERCC1, ERCC3, ERCC5, ERH,
ERP29, ESF1, ESPL1, ETV3, ETV4, EVC2, EVI5L, EWSR1, EXOC5, EXOC7, EXOSC10, EXOSC3, EYA2, FA2H, FAAP24, FABP5, FAM131A, FAM186A, FAM193B, FAM222A, FAM50A, FAM53C, FAM78B, FAM89A, FAM9B,
FANCE, FARSA, FBH1, FBXO46, FDXR, FES, FGL1, FIGN, FJX1, FKBP15, FKBP8, FLACC1, FMO1, FOS, FRAT2, FRMPD4, FRS3, FSIP1, FSTL4, FSTL5, FUBP1, FUNDC2, FUS, FXR1, FXR2,
FXYD5, FZD4, FZD6, FZR1, G3BP1, G3BP2, GABPB1, GABRP, GAL3ST4, GALE, GALNT11, GANC, GAR1, GASK1A, GATA4, GATA6, GATAD2B, GBA1, GCC1, GCDH, GCH1, GET3, GFPT2, GGA1, GIPC2,
GLI2, GLIPR1L2, GLS2, GLT8D2, GLYATL2, GLYR1, GM2A, GMEB1, GMNC, GNPTAB, GOLGB1, GOLPH3L, GPALPP1, GPATCH2, GPD2, GPR132, GPR139, GPR173, GPR27, GPR75-ASB3, GPSM1, GRAMD2A, GRHL2, GRK3, GRK7,
GRM5, GRPEL1, GSC2, GSPT1, GSTCD, GTF2B, GTF2E1, GTF2F1, GTF2I, GTF3C1, GTPBP10, GUCY2C, GVQW3, H1-0, H1-1, H1-2, H1-3, H1-4, H2AC12, H2AP, H2BW2, H3-3B, H3-4, H4C15, H4C7,
HACD1, HADH, HAL, HARS1, HAT1, HAUS1, HCCS, HDAC10, HDAC2, HDAC9, HDGF, HDGFL2, HDX, HEATR9, HEMK1, HEMK2, HESX1, HEXIM1, HEY2, HIPK2, HMG20A, HMGB1, HMGN5, HNRNPA2B1, HNRNPA3,
HNRNPAB, HNRNPC, HNRNPD, HNRNPF, HNRNPK, HNRNPL, HNRNPM, HNRNPU, HOXA4, HOXA6, HSBP1L1, HSPA14, HSPA9, HSPBP1, HTATSF1, IDH3B, IGF2BP3, IGSF11, IKBIP, IKBKG, IKZF2, IL15, IL1A, IL1RAPL1, IL1RN,
IL36R, IL5RA, IL7R, ILF2, ILF3, ILKAP, ILRUN, IMPDH2, INO80E, INPP5F, INPPL1, INTS12, INTS14, INTS8, IP6K2, IRAK1BP1, IRF3, IRS4, ISCA2, ISG20L2, ISOC2, ITGA11, ITGA9, ITSN2, IVL,
JADE1, JADE3, JAM3, JARID2, JDP2, JMJD6, JMY, JPT2, JUN, KANK1, KARS1, KAT5, KAT6B, KCNE1, KCNE5, KDM2A, KDM3B, KDM7A, KHDC3L, KHDC4, KHDRBS1, KIAA0586, KIAA0753, KIAA1549, KIF11,
KIF21B, KIF23, KIF25, KLF16, KLF3, KLF4, KLF7, KLHL26, KLK10, KLK8, KLRG2, KMT2A, KMT5C, KNTC1, KPNA6, KRT1, KRT13, KRT33A, KRT33B, KRT34, KRT36, KRT38, KRT40, KRT5, KRT6A,
KRT6B, KRT6C, KRT75, KRT77, KRT83, KRTDAP, KTN1, LAD1, LAMP5, LAMTOR5, LANCL3, LARP4, LDLRAD4, LEMD2, LEMD3, LGALS7B, LHFPL3, LIMS1, LIN9, LMAN1L, LMBR1L, LMNA, LMNB1, LNP1, LRBA,
LRRC18, LRRC26, LRRC37B, LRRC4C, LRRC57, LRRC59, LRRC61, LRRC69, LRRC73, LRRC74A, LRRC8C, LSG1, LSM12, LSM14B, LSM6, LTB4R2, LY6D, LYPD1, LYPD3, LYSMD3, MACROD2, MAGED2, MAGEH1, MAGI1, MAK16,
MAML2, MAML3, MAP3K4, MAP4, MAP7, MAPK8IP1, MARCHF2, MAU2, MCCC1, MCF2, MCM10, MCM3AP, MCRS1, MDH2, MDM2, MDM4, MED15, MED19, MED4, MED8, MEF2D, MEPCE, METTL21C, MFNG, MFSD6L,
MIF4GD, MINK1, MLF1, MMP10, MMP16, MN1, MON1B, MORF4L2, MOSPD3, MPHOSPH6, MPHOSPH8, MPHOSPH9, MRE11, MRGPRE, MROH2A, MRPL1, MRPL16, MRPL20, MRPL23, MRPL42, MRPL45, MRPL53, MRPS11, MRPS22, MRPS26,
MSMP, MSTN, MT1A, MTA2, MTA3, MTCH1, MTCL1, MTMR10, MTMR2, MTREX, MTUS2, MX2, MXD1, MXRA8, MYB, MYBBP1A, MYCBP, MYO5B, MYOCD, N4BP2L1, NAA80, NAE1, NAP1L1, NAT16, NBEA,
NCAPG2, NCOA1, NDST1, NDUFA3, NDUFA6, NDUFA8, NDUFB6, NEDD1, NELFA, NELFB, NFKBID, NFYB, NIFK, NIT2, NKX3-2, NLE1, NLRP11, NLRP4, NMNAT3, NOAZFP, NOL11, NOL7, NONO, NOP16, NOP53,
NPM1, NPM3, NPRL2, NQO1, NRBP2, NRIP3, NSFL1C, NSUN2, NT5DC4, NTHL1, NTN3, NUDC, NUDT1, NUDT14, NUDT17, NUDT18, NUMA1, NUP155, NUP50, NUSAP1, NUTM1, NVL, NWD1, NWD2, NYNRIN,
OAS2, OAZ3, OBP2A, OCRL, OGA, OR1Q1, OR51T1, OR6B1, ORAI3, ORM1, OSBPL11, OSBPL1A, OXCT2, OXER1, PABPC1, PABPN1, PADI3, PAF1, PAFAH1B1, PAICS, PAK1IP1, PALB2, PALMD, PAPSS1, PARD3B,
PATL1, PCBP2, PCDHA6, PCDHB12, PCGF3, PCNP, PDCD1LG2, PDCL2, PDE11A, PDE12, PDS5B, PDZD9, PECR, PELP1, PER3, PEX19, PEX5, PFKP, PGAP3, PHACTR3, PHB1, PHF10, PHF2, PHF23, PHF6,
PI3, PIDD1, PIF1, PIH1D1, PIH1D2, PIK3C2A, PIK3C3, PIK3R4, PITPNA, PITPNB, PITX1, PKNOX2, PKP1, PKP3, PLA2G4E, PLAAT1, PLAAT4, PLD4, PLEKHM2, PLPP3, PLXDC2, PLXND1, PMPCA, PNMA3, PNPLA4,
PNPLA6, POGK, POLA2, POLD1, POLD2, POLD3, POLE3, POLH, POLK, POLR1E, POLR2B, POLR2F, POLR2H, POLR3B, POLR3E, POLRMT, POMP, POPDC3, POU2F1, POU3F4, POU6F1, PPAN-P2RY11, PPARD, PPARG, PPEF2,
PPIE, PPIG, PPIL2, PPM1G, PPP1R14B, PPP1R8, PPP2CA, PPP2CB, PPP4R1, PPWD1, PQBP1, PRDM11, PRDM14, PRDX1, PRICKLE2, PRMT6, PROM2, PRPF19, PRPF31, PRPF4, PRPF6, PRR12, PSKH1, PSMB6, PSMB7,
PSMC2, PSMC6, PSME3, PTAR1, PTBP1, PTCH2, PTGS1, PTPN2, PTPRD, PTRH2, PURG, PUS1, PVRIG, PXT1, PYGO2, PYURF, QRICH1, RAB22A, RAB23, RAB28, RAB2B, RAB3GAP1, RAB7A, RAD21, RAD23A,
RAD51B, RAD9A, RAET1E, RALGAPA2, RALY, RAMAC, RANGAP1, RASAL1, RASEF, RASGRF2, RASL11A, RASSF1, RASSF3, RASSF4, RB1, RBBP7, RBBP8NL, RBL2, RBM10, RBM17, RBM22, RBM26, RBM39, RBM42, RBM5,
RBM8A, RBMXL1, RCOR3, REL, RELA, REP15, RER1, RERE, RESP18, RFX5, RGS14, RGS6, RHBDL1, RHCG, RHPN2, RIMKLA, RIOK2, RLIM, RMDN3, RMND5B, RNASE9, RNF114, RNF122, RNF13, RNF141,
RNF19B, RNF20, RNF214, RNF26, ROMO1, RPAP3, RPL10A, RPL10L, RPL23, RPL26, RPL27, RPL28, RPL32, RPL36, RPL5, RPRD1A, RPS10, RPS12, RPS14, RPS16, RPS20, RPS21, RPS23, RPS25, RPS3,
RPS4X, RPS5, RPS6KA2, RPS6KB2, RPS7, RPSA, RPUSD4, RRN3, RSF1, RSKR, RSL1D1, RSL24D1, RSPH14, RSRC2, RTF1, RTP3, RUVBL2, RXRB, S100A14, S100A2, S100A8, SACK1G, SACK1H, SAFB, SAFB2,
SAMD10, SAMD14, SAMHD1, SAP30BP, SARNP, SAXO5, SBNO1, SCAF8, SCAND1, SCD, SCEL, SCTR, SCUBE3, SDR16C5, SELENON, SEMA3G, SEMA6A, SENP1, SENP7, SEPHS1, SERBP1, SERINC2, SERINC4, SERPINB5, SERTAD2,
SET, SETD1A, SETD4, SETDB1, SETDB2, SF3A1, SF3A2, SF3A3, SF3B2, SF3B3, SFSWAP, SGMS1, SGO1, SH2B2, SH2B3, SH2D5, SH3D19, SH3GL1, SHISA5, SHLD2, SHPRH, SHQ1, SIGLECL1, SKIC8, SKIL,
SLC12A7, SLC13A5, SLC17A3, SLC1A4, SLC20A1, SLC24A4, SLC25A30, SLC26A11, SLC2A10, SLC35A2, SLC35H1, SLC36A4, SLC37A3, SLC38A2, SLC38A4, SLC38A7, SLC41A3, SLC68A1, SLC6A14, SLCO1B1, SLX4IP, SMAD7, SMAD9, SMARCA4, SMARCAD1,
SMARCC2, SMCR8, SMIM7, SMN2, SMOC1, SMPDL3A, SMTNL1, SMTNL2, SMYD3, SNAI1, SNAP47, SNCA, SNRNP35, SNRNP40, SNRNP48, SNRPD2, SNTA1, SNX16, SNX21, SON, SOWAHB, SOX2, SPAG7, SPATA17, SPATA9,
SPINK5, SPRR3, SPTY2D1, SPX, SQSTM1, SREBF2, SRRM1, SRRM2, SRRT, SRSF1, SRSF11, SRSF2, SRSF6, SS18L1, SSBP2, SSC5D, SSMEM1, STAB1, STARD13, STAU2, STEAP1, STK16, STK26, STK33, STK40,
STX8, SUCLG1, SUCLG2, SUGP1, SUMO4, SUN2, SUPT6H, SUPV3L1, SURF2, SURF6, SVBP, SWI5, SYAP1, SYF2, SYMPK, SYPL2, TADA2B, TAF15, TAF5, TAFA2, TALDO1, TAS2R42, TAX1BP1, TBK1, TBL1X,
TBL1XR1, TBX19, TCP11L1, TDG, TDRD3, TEAD4, TECR, TENT4A, TESC, TET2, TET3, TEX9, TFAP2A, TFDP1, TFDP2, TFPT, TGM1, TGM6, TGOLN2, THAP11, THBD, THOC2, THOC3, THRAP3, TIFA,
TIMM10, TIMM17A, TKT, TLE1, TLK1, TLR9, TLX3, TM9SF3, TMEM132C, TMEM156, TMEM176B, TMEM182, TMEM184C, TMEM230, TMEM233, TMEM35B, TMEM47, TMEM74, TMEM87A, TMEM8B, TMEM9B, TMOD3, TNFSF4, TNPO1, TOM1,
TOMM20, TOMM22, TOMM6, TOP1MT, TOP2B, TOPBP1, TOPORS, TP53AIP1, TPST1, TPT1, TRA2B, TRABD2A, TRAF7, TRAK2, TRAM1, TRAP1, TRAPPC1, TRAPPC2L, TRAPPC6B, TRIM25, TRIM29, TRIM35, TRIM37, TRIM49C, TRIM59,
TRIM67, TRIM7, TRMT2A, TRPA1, TSEN34, TSR3, TTF1, TUBG1, TUBGCP3, TULP2, TUSC1, TXLNA, TXNDC16, TYK2, U2AF1, U2AF1L4, UBA2, UBE2H, UBE3B, UBQLN2, UBR7, UBTD1, UBTF, UBXN7, UCN3,
UCP3, UGDH, UNG, UQCRB, UQCRC1, UQCRFS1, UQCRQ, URB1, USP20, USP22, USP30, USP44, USP47, USP6NL, USP9X, UTP25, UTP3, VAPB, VASH2, VASP, VCF2, VCP, VPS37A, VPS37B, VPS37C,
VPS72, VSTM4, VWA2, WAPL, WBP1L, WBP4, WDR81, WIZ, WNK1, WNT8A, WRAP73, XPA, XPC, XRCC4, XRCC6, XRN2, YAF2, YBX1, YJU2B, YTHDF2, YY2, ZBED4, ZBTB10, ZBTB26, ZBTB34,
ZBTB44, ZBTB7B, ZC3H14, ZC3H18, ZC3H4, ZCCHC17, ZCCHC8, ZCWPW2, ZDHHC23, ZFAND2A, ZFAND6, ZFC3H1, ZFHX3, ZFP36, ZFPM2, ZFR, ZFYVE16, ZKSCAN2, ZKSCAN5, ZMYM3, ZMYM5, ZNF142, ZNF146, ZNF165, ZNF169,
ZNF18, ZNF185, ZNF207, ZNF213, ZNF23, ZNF250, ZNF280A, ZNF296, ZNF3, ZNF300, ZNF384, ZNF395, ZNF428, ZNF44, ZNF45, ZNF488, ZNF518B, ZNF530, ZNF540, ZNF544, ZNF559, ZNF561, ZNF562, ZNF570, ZNF593,
ZNF608, ZNF609, ZNF614, ZNF618, ZNF628, ZNF646, ZNF668, ZNF669, ZNF687, ZNF707, ZNF709, ZNF740, ZNF75D, ZNF76, ZNF792, ZNF804A, ZNF830, ZNF839, ZNF844, ZSCAN16, ZSCAN2, ZSCAN20, ZSCAN29, ZSCAN30

Gene set: ORAL MUCOSA
